# abnormality of blood circulation

Organism: Homo sapiens
Source: Harmonizome dataset GWASdb SNP-Phenotype Associations
Set type: phenotype
Association: gene-phenotype associations by manual GWAS curation
Measurement: genetic association by data aggregation from genome-wide association and other genetic association studies

An abnormality of blood circulation. (Human Phenotype Ontology, HP_0011028)

Genes (71):
F5, MYH7B, TNFRSF13B, HFE, NPRL3, CCND3, F7, LUC7L, TMPRSS6, PTPN11, MPP1, EHMT2, TFR2, PRRC2A, GPANK1, WHR1, OR9G1, FADS1, MDGA2, MEAF6, NEGR1, PROCR, PDGFC, ELMO1, SLC36A1,
MYH15, ATG4C, PCGF3, PLEKHA7, CD82, SLC31A1, FIG4, GALNT2, DPYD, CRIM1, VAV3, THSD7B, PNOC, RBM47, TP53, CARD11, CCSER1, SENP3, NKAIN3, HLA-DPB1, ANKRD6, BICC1, CNIH3, EPB41L2, MYO1H,
MICB, PLCE1, RBFOX1, CCHCR1, COL9A3, CPEB4, PIGN, GRK6, AKAP1, GABRB1, DBN1, GPM6A, SLC39A11, ST6GALNAC3, STK24, TBC1D9, TCF7L1, WWOX, MGAT5B, NPAS3, DPYSL2

Link: http://jjwanglab.org/gwasdb/gwasdb2/gwasdb2/go_trait/HP:0011028
